Organism: Homo sapiens
Source: GenCC gene-disease validity submissions

Genes (1):
- ASXL2 (ASXL transcriptional regulator 2): moderate (autosomal dominant, Illumina) PMID:1927074 PMID:26051940; strong (autosomal dominant, Labcorp Genetics (formerly Invitae)) PMID:27693232; strong (autosomal dominant, G2P) PMID:28061364; strong (autosomal dominant, PanelApp Australia) PMID:27693232 PMID:33751773; 1 more

Disease: Shashi-Pena syndrome
Identifier: MONDO:0014963
